# aortic dissection

Organism: Xenopus tropicalis
Source: Alliance of Genome Resources disease annotations
Evidence codes: IEA electronic annotation

An aortic disease that is characterized by tearing of the intimal layer of the aorta resulting in separation of the layers of the aortic wall.

Associated genes (8):
- MGC75582 (MGC75582, possible similarity to act2): marker via orthology, IEA based on ACTA1 (Hsa)
- nono (non-POU domain containing, octamer binding): marker via orthology, IEA based on NONO (Hsa)
- acta1 (actin, alpha 1, skeletal muscle): marker via orthology, IEA based on ACTA1 (Hsa)
- efemp2 (EGF containing fibulin extracellular matrix protein 2): marker via orthology, IEA based on EFEMP2 (Hsa)
- fbn1 (fibrillin 1): implicated via orthology, IEA based on Fbn1 (Mmu)
- ephb1 (EPH receptor B1): marker via orthology, IEA based on EPHB1 (Hsa)
- kif6 (kinesin family member 6): implicated via orthology, IEA based on KIF6 (Hsa)
- best3 (bestrophin 3): implicated via orthology, IEA based on Best3 (Mmu)

Identifier: DOID:0080685
Synonyms: acute aortic dissection; acute aortic dissections; aortic dissections
Parent terms: is a aortic disease
